Organism: Mus musculus
Source: Gene Ontology annotations
Aspect: biological process
Evidence codes: IEA electronic annotation; ISO sequence orthology

Genes annotated directly (1):
- Epo (erythropoietin): involved in, IEA; ISO

GO term: negative regulation of erythrocyte apoptotic process
Any process that stops, prevents or reduces the frequency, rate or extent of erythrocyte apoptotic process.
Identifier: GO:1902251
Synonyms: down regulation of erythrocyte apoptotic process; down regulation of RBC apoptotic process; down regulation of red blood cell apoptotic process; down-regulation of erythrocyte apoptotic process; down-regulation of RBC apoptotic process; down-regulation of red blood cell apoptotic process
Parent terms: is a negative regulation of myeloid cell apoptotic process; is a regulation of erythrocyte apoptotic process
Regulates: negatively regulates erythrocyte apoptotic process
